# acetyl-CoA biosynthetic process

Organism: Sus scrofa
Source: Gene Ontology annotations
Aspect: biological process
Evidence codes: IBA biological aspect of ancestor; IEA electronic annotation

The chemical reactions and pathways resulting in the formation of acetyl-CoA, a derivative of coenzyme A in which the sulfhydryl group is acetylated.

Genes annotated directly (6):
- ACAT1 (acetyl-CoA acetyltransferase 1): involved in, IEA
- ACLY (ATP citrate lyase): involved in, IEA; IBA
- ACSS1 (acyl-CoA synthetase short chain family member 1): involved in, IEA; IBA
- ACSS2 (acyl-CoA synthetase short chain family member 2): involved in, IBA
- MLYCD (malonyl-CoA decarboxylase): involved in, IBA; IEA
- PPCS (phosphopantothenoylcysteine synthetase): involved in, IEA

Further genes annotated to more specific terms (5):
PDHA1, PDHB, PDHX, DLAT, DLD

Identifier: GO:0006085
Synonyms: acetyl-CoA anabolism; acetyl-CoA biosynthesis; acetyl-CoA formation; acetyl-CoA synthesis
Parent terms: is a acetyl-CoA metabolic process; is a acyl-CoA biosynthetic process
Child terms with annotated genes: pyruvate decarboxylation to acetyl-CoA (5)
